Organism: Gallus gallus
Source: Gene Ontology annotations
Aspect: biological process
Evidence codes: IEA electronic annotation

Genes annotated directly (1):
- BUB1 (BUB1 mitotic checkpoint serine/threonine kinase): involved in, IEA

Further genes annotated to more specific terms (11):
ATRX, AXIN2, CTNNB1, DDX11, FEN1, NAA10, NSMCE2, RAD21, SLF1, SMC5, TNKS

GO term: regulation of sister chromatid cohesion
Any process that modulates the frequency, rate or extent of sister chromatid cohesion.
Identifier: GO:0007063
Parent terms: is a regulation of cell cycle process; is a regulation of chromosome organization
Regulates: regulates sister chromatid cohesion
Child terms with annotated genes: regulation of maintenance of sister chromatid cohesion (7); negative regulation of sister chromatid cohesion (3); positive regulation of sister chromatid cohesion (7); regulation of centromeric sister chromatid cohesion (4)
